dAMP biosynthetic process
Macaca mulatta, Gene Ontology annotations

The chemical reactions and pathways resulting in the formation of dAMP, deoxyadenosine monophosphate (2'-deoxyadenosine 5'-phosphate).

Identifier: GO:0006170
Synonyms: dAMP anabolism; dAMP biosynthesis; dAMP formation; dAMP synthesis
Parent terms: is a purine deoxyribonucleotide biosynthetic process; is a purine deoxyribonucleoside monophosphate biosynthetic process; is a dAMP metabolic process
Child terms with annotated genes: dAMP salvage (1)
Aspect: biological process
Evidence codes: IEA electronic annotation

Genes annotated directly (3):
- TK2 (thymidine kinase 2): involved in, IEA
- DCK (deoxycytidine kinase): involved in, IEA
- DGUOK (deoxyguanosine kinase): involved in, IEA
